epithelial to mesenchymal transition involved in cardiac fibroblast development (GO:0060940)
Rattus norvegicus, miEAA, GO Annotations mature

microRNAs (1):
rno-miR-21-5p
